Disease: autosomal dominant intellectual developmental disorder 54
Species: Rattus norvegicus
Database: Alliance of Genome Resources disease annotations
Description: An autosomal dominant intellectual developmental disorder that has material basis in heterozygous mutation in the CAMK2B gene on chromosome 7p13.
Identifier: DOID:0080230
Synonyms: autosomal dominant mental retardation 54; CAMK2B-RELATED CONDITION; INTELLECTUAL DISABILITY, AUTOSOMAL DOMINANT 54; MRD54
Parent terms: is a autosomal dominant intellectual developmental disorder
Evidence codes: IEA electronic annotation

Associated genes (1):
- Camk2b (calcium/calmodulin-dependent protein kinase II beta): implicated via orthology, IEA based on CAMK2B (Hsa)
